Organism: Homo sapiens
Source: Probes & Drugs

Targets (8):
- ALDH1A1 (aldehyde dehydrogenase 1 family member A1): biochemical pActivity 5.05
- FBXO3 (F-box protein 3): biochemical pActivity 4.45
- FFP: biochemical pActivity 4.75
- KDM4E (lysine demethylase 4E): biochemical pActivity 4.6
- MAOA (monoamine oxidase A): biochemical pActivity 4.51
- MAOB (monoamine oxidase B): biochemical pActivity 4.7
- MAPT (microtubule associated protein tau): biochemical pActivity 4.6
- RORC (RAR related orphan receptor C): biochemical pActivity 4.45

Compound: PD180481
